# POU3F4 human tf ARCHS4 coexpression

Organism: Homo sapiens
Source: Enrichr library ARCHS4 TFs Coexp
Set type: genes whose expression correlates most with the named gene across public RNA-seq samples
Resource: http://amp.pharm.mssm.edu/archs4

Genes (299):
MYEF2, EPHB2, HSDL1, XKR9, PBX1, ACBD7, JPT1, TUBA1A, RIMKLB, CRMP1, NEUROD4, FSD1L, FOXA2, NKAIN4, PNKDP1, NOVA1, PBX3, GAL3ST4, CTNND2, ST8SIA2, SOBP, ENOX1, STMN1, ZNF423, PCDH8,
DTD1, GRIN2D, RP11-110J1.2, CSRNP3, SP9, DDAH1, DNAJC25-GNG10, RPRML, EPHB1, ADGRB3, LRRC4C, DPYSL2, DYNLT1, OPHN1, BEX3, SCRG1, KIF21A, NKX2-1, KIF3A, PCDHB2, SEPTIN3, SOX2, ZNHIT3, JAKMIP2, HMGB1P39,
ABI2, NHLH2, CNPY1, NNAT, SNCAIP, FTLP6, RGMA, ZNF714, C14orf132, RP3-403A15.5, ZNF382, RFX4, NDUFA11, FBXO11, PNMA1, GPR62, TUBB2B, RNF146, SEMA5B, CTNNA2, ID4, CDH2, ARL6IP1P2, CETN3, CAMTA1,
RP11-39E3.4, CHL1, DTX4, ABAT, P2RX3, GREB1L, TMEM169, CHD7, ANKRD13C, NKAIN3, FNBP1L, IRX2, PHF21B, LRRC49, ZNF300, MTCO3P12, ZNF205, FOXG1, SOX4, TCF4, MIR9-1HG, RP11-429P3.2, PSPN, TMSB15B, ATAT1,
AC129778.2, NR2F2, TMEM145, PTN, DACH1, GPR173, CHIAP2, KLHDC8A, P2RX5-TAX1BP3, GNG3, RP11-10G12.2, WSB1, CNTFR, TUBB2A, RP1-296G17.3, RP11-215D10.1, MAP3K13, STOX2, DRAXIN, RUFY3, ADGRL3, SRGAP3, CDO1, B3GAT3P1, PAFAH1B3,
PFN2, POU3F2, FEZ1, PCDH17, STMP1, NLGN3, TCEAL7, UPF3B, SYT11, RBM4B, GDAP1L1, MN1, RBM25, NMNAT1, PGAP1, NLGN2, CAMK1D, CMC2, MGC2752, MORN2, TRIM33, RP11-1018J11.1, HERC2P8, BDH2P1, CXXC4,
MAP6, ING1, MPPED2, EN2, SCN3A, NOVA2, NR2F1, FOXB1, CELF5, MLLT11, IQCF3, ARK2C, MTATP8P2, H3-3A, MAGED4, SOX21, RP11-330C7.3, SVOP, GRAMD4P3, SPIB, GAP43, NTM, ZNF283, SLITRK1, GPR78,
DLX2, DPYSL5, DCP1A, SCHIP1, ZC2HC1A, KCTD9P2, AUTS2, TTC3, ZNF677, ARMH4, ARX, SLC36A2, CELF3, RCN2, MAGED4B, GATD1, ACTG1, MAP2, ELAVL4, HNRNPDL, CDK5R1, SOX9, HES5, RBFOX2, SBK1,
EPC1, CHD9, U2SURP, NCAM1, FABP7, TOX3, KLF2P1, ZNF821, SNRPEP10, C18orf32, GSTA4, PCCA, ZNF462, CCDC88A, SOX1, PCDHB13, FZD3, HERC2P5, PLCL1, RP11-841C19.1, ELAVL2, NREP, SOX12, RP11-390M11.1, VANGL2,
KCNH8, TUBB3, BAZ2B, MARCKSL1, ARL3, OR7E94P, TCF12, DPYSL4, KCTD1, H4C3, NECAP1P2, ZNF738, LHX1, H2BW2, EBF3, HDAC2, GAB4, ZNF8, DCLK2, SMIM18, HSPD1P16, FAT3, BEX1, TSPAN11, POU4F1,
IRX1, AC073657.1, TMEM35A, MAPK8, RGMB, MINDY3, CRYZL1, KCNK10, INSM1, MAPK10, KIF1B, REEP1, FAM181A, ANKRD62, SOX11, GNG2, CD200, NPAS3, MVB12B, ZIK1P1, PTPRD, NTRK2, GRIA1, RFX3, POU3F3,
AC007279.2, TMSB15A, SHH, TRIM67, PTCH1, MSANTD4, CHRNA7, ZNF70, INA, PTBP2, SETBP1, CBFA2T2, ARL6IP1, LINC02210, ADGRV1, AL672296.1, ZNF532, STMN2, TTYH1, MSANTD3-TMEFF1, TAGLN3, NCAN, JAM2, DLX5
